YD10B
Homo sapiens, Harmonizome dataset CCLE Cell Line Gene Expression Profiles

cell line derived from upper_aerodigestive_tract (Cancer Cell Line Encyclopedia)

Set type: cell line
Association: gene-cell line associations by differential expression of gene across cell lines
Measurement: gene expression by microarray

High expression (192):
PTHLH, FAT2, CIMAP1C, C1RL-AS1, BICD2, LOC100270804, TENM2, STARD5, HMMR, SLC47A2, DNAH17, LOC100506718, KRT5, PIF1, GJB2, KATNBL1, KCTD11, TP53AIP1, HSPBAP1, FGFBP1, MIR205, SH3RF2, TRIM78P, MMP13, CLCA2,
TSBP1, CFAP57, KIF14, KRT14, LTB4R, LRIG3, C10orf55, PARP9, DSC3, MIR205HG, TP63, LOC100506813, PPP4R1, FAF2, KCNJ5-AS1, CFAP251, KRT17, MIR23AHG, PIK3R4, OR2L2, SLC7A8, LPAR5, SERPINB5, COL17A1, BRD10,
LAMC2, TMEM17, BNC1, N4BP1, PIGV, SLX4IP, NCAPD2, PLCH2, MMP10, COL7A1, SLC31A2, DUOX1, BRD8, WFDC5, KCNJ15, KRT6A, SACK1H, FCHSD1, PKP1, GJB6, ZNF133, ITGA6, KRT16, FLRT2, PTGS1,
IL20RB, SPATA1, PRKY, MAP3K4, KIF20A, CNOT12, MIR210HG, RDH16, BDKRB2, VMP1, LUZP1, IPPK, CYP26B1, ALOXE3, SPRR2G, CDC25B, RFX2, CERS3, APBB3, RBCK1, CROCC, MAVS, FAM193B, LOC100506731, GPR87,
LOC100506895, TTI2, S1PR5, PTGFRN, CYP27C1, GAST, SEMA4B, ERLIN2, HDAC3, FANCE, PDPN, CLSTN3, IFNE, DUOXA1, STON1, ARHGEF4, GOLGB1, RIN1, STON2, CTSV, SP110, XYLT2, SP100, INVS, MMP3,
ZNF37BP, BAZ2A, ADRB2, NIPAL4, MOB3B, LOC644656, DSG3, LINC00319, OAS3, KIZ, IGF1R, AOPEP, LAPTM4A, MYLK-AS1, PCNX2, MKI67, DLX3, HOXD10, GJB3, LOC91450, DLL1, KRT1, SLC7A5, TACC2, ARTN,
DKFZP586I1420, DGKA, LTBR, ECM2, MIB2, CATSPER2, RYR3, TP73, TJAP1, EIF2AK2, IFNLR1, LARGE2, GABRE, HELZ2, PLCD4, NDRG1, NDC80, NMRAL2P, LYSMD4, KNSTRN, LOC100272217, AFAP1L2, EFCC1, DQX1, LPAR3,
STAMBP, TRIM5, PERP, KRABD3, FZD10, TOP6BL, SACK1D, LOC100506083, TMEM80, TRIM41, SIRT3, DDR1, QTRT2, MT1X, EFNB1, DTX3L, ATRN

Low expression (176):
REPIN1, FAM50A, LCN8, PKN1, NUDT4, NICOL1, PDXP, NDUFA1, HCN4, LOC285889, UBE2J1, KIR2DL3, KRTAP4-3, LOC339352, RPS16, SLC25A4, RPS11, RCHY1, MAP10, PUS3, LRIF1, GLRA1, LINC01599, DTNBP1, CREM,
PPFIA4, AHI1-DT, KLHL14, ANKFN1, RPS19, SYCE1, ZNF576, ZNF562, ZNF566, FUT9, SH3BGR, MAGEA1, GTF3A, GZMA, NKX2-2, RASGEF1B, SMG9, PSMD8, SLC17A5, TMEM126A, PRAMEF11, JADE1, TAS2R3, LOC100128288, IVD,
FIZ1, SUOX, NDUFA3, APOA2, LOC100506406, AK3, APCS, KLHL41, C5orf46, MRPL54, NOAZFP, PIP5K1B, ITIH5, ZNF320, TMEM108, RPL13A, TMEM169, HLF, SOWAHA, ZNF606, KCNH1, DYRK1B, LINC00523, CYP2R1, CYB5A,
PUM3, ZNF423, ARMCX3, LINC02875, UBE2M, STX18, PON1, GLT1D1, ZFHX2, RAB28, CA5BP1, FAM218A, FAM174B, NADK2, TTTY11, FN3K, SHF, PDZRN3, EID2, CYP3A7, DNAH8, PXDNL, HCN1, ZCCHC4, FBLN7,
ATPSCKMT, ZNF816, IGLV3-1, H4C6, SGSH, RNF113A, ZNF295-AS1, SOD1, ACADM, ZNF852, ADRA2A, SVIP, CHST13, TMEM132D, CDKN2AIP, ZNF564, NLRP9, LARP1B, C2orf76, PRKAB1, RFX4, ITGAL, UGT2B15, ZNF567, PIGY,
NDUFA13, ALDH8A1, TRAV13-1, ZSCAN22, LKAAEAR1, ZMYND10, MAJIN, BMP15, PTPN11, CDC37L1, KLHL15, NPRL2, DDI1, SMG7-AS1, TIMM50, U2AF1L4, DEUP1, MYT1L, NSF, CCDC167, CHAT, POLR2I, G3BP2, CSPG5, ADAMTS14,
ODAD2, C1QTNF4, VPS26C, TTC3, ATF5, OCEL1, EXOC6, SLC66A1LP, TFPT, ASTN2, UBE2D4, FUOM, HAVCR2, UBE2N, NOSTRIN, NT5DC2, ITLN1, TAF7L, ZNF155, ARHGAP20, CAPNS1, ZNF565, BRK1, MYT1, FFAR2,
ORM2
